MARK3 (microtubule affinity regulating kinase 3)
Homo sapiens, KEA3, PhosphoNetworks.rawKSI library

Content: substrates found on protein microarrays (PhosphoNetworks)

Substrates (13):
MIEF1, MDFI, CSRP3, EXOSC7, PRKACA, HSPA2, PPP2R5D, CHEK2, CTTN, HLCS, MAPK8, PTBP1, MLX
